Gene list: NFE2L2-22581777-LYMPHOBLASTOID-HUMAN
Species: Homo sapiens
Database: Harmonizome dataset ChEA Transcription Factor Binding Site Profiles
Study: PMID:22581777
Set type: transcription factor binding site profile
Association: gene-transcription factor binding site profile associations from low-throughput or high-throughput transcription factor functional studies
Measurement: association by data aggregation

Genes (516):
PDE8A, PCNT, KCMF1, SFMBT2, RBM14-RBM4, LPIN1, NR2C2, LOC642236, CABIN1, KAT5, PRC1, ADAMTS6, ALS2, SCUBE3, DHX57, ANKRD30BL, ZNF516, MICU1, CHST15, EXOC2, KIAA1217, SETX, TBC1D12, TM4SF20, SMARCA4,
GSTA4, VCF1, ZFAT, FBXL17, DCN, LRP12, PPP4R1, FEM1B, LOC284837, BLK, TMCC1, PLCD1, S1PR2, BID, FGD2, MAPKAP1, IGLL5, GRM1, NOP14-AS1, LOC729970, MAST2, CWC25, INPP4B, ST3GAL2, METTL9,
ITPRIP, NRG3, MIER1, EGFEM1P, ZBTB38, MIR4483, UBXN6, PRELID3A, ADAM22, TADA1, SLC12A8, ITSN2, CDV3, AZIN1, SLC25A35, ALPK2, LOC400958, PVT1, GRN, NCOR2, CBX6, KIF3C, NR1I2, LRRN2, HEPH,
PPP1R15B, NSG1, RNF213, RAD51B, HCG22, SDCCAG8, FAAP100, GTF2E2, MID1IP1, SPSB1, SPINK2, SLC7A5P1, LRRK1, ARID1B, CEP120, SFXN5, APPBP2, YWHAG, GJA3, TGIF1, MEIS3P1, COLEC12, CADM1, CCT8L2, DRC8,
COL25A1, LOC100133050, TRAFD1, FTX, SIGLEC17P, EFCC1, GAPDH, ZNF365, IRAK1, DNMT3L, HIBADH, ADGRB3, PMS1, ABCC12, EMP2, DCUN1D2, PLA2G4A, SLEAR, APOBEC3H, WDR81, PGD, GYPC, IRAG2, G3BP1, EXT2,
ONECUT3, SUB1, DPY19L1P1, RREB1, COMMD9, XCL2, PPP1R37, PPIEL, SMG6, HPD, SH3BP5, CSF3, COL4A1, GORASP2, UBE2D2, GTF2A1, IFT27, H2AC17, GRPR, CTSC, MTMR14, ELOVL1, TES, MACIR, CEP135,
PSMD4, FAM120A, ACTR3BP2, SPAG6, SLC35F3, KCNN1, FERMT3, OSBPL3, ABHD17C, MIR200C, TCEANC, TLK1, TMSB15B, TKT, ASTN2, LINC00273, RBM47, SPRY3, GRIK4, MIR365A, CCDC66, TNFAIP2, FGF11, NFE2L1, SLC2A1,
SLC44A3, PLA2G2D, CX3CR1, LOC100506274, SKOR1, NDUFV2, MPEG1, RBM27, LOC100507501, STAT1, MESD, FBXO43, SUSD1, HSP90B3P, RAB33A, SHROOM3, CDH5, GATD3, CLLU1-AS1, TINAG, CRIM1, SNX18, ARK2C, POR, PFKP,
GYG2P1, ITGB8, CAMK2D, NR1D1, LMO1, LTO1, PIEZO1, NMNAT2, LOC554206, PLK3, NIN, ANKRD46, IRX2, MMP7, FNDC3B, SIPA1, NENF, WNT7B, MTFP1, WDR75, LINC00299, ENTHD1, EXPH5, BLTP3B, DENND4A,
TXNDC11, KITLG, DIP2A, TBC1D22A, SLC35G1, MIR4422, PHC3, NKAIN2, RC3H1, AMOT, SOD1, MCFD2, NQO2, CLDND2, SCARA5, ZFAND5, ARHGAP25, PSMD11, RETREG1, CTIF, ULBP2, POGK, ACAP3, ABLIM1, GMDS,
LINC00589, SPARC, CPNE4, GALNT2, TRPV3, RNF139, ADAM17, ILDR2, APOO, MIR3134, SLC67A1-AS, GRHPR, SETD7, LINC01548, ZNF746, KAT6B, CCDC54, DLGAP1, CCDC90B, LAMTOR2, IPCEF1, AAK1, MAL, SLC16A6, DUSP1,
BACH2, ZNF438, MIR3689F, SIK3, ABHD2, TUBA1C, ETV6, ACO1, GABARAPL1, DCUN1D4, PSMD6, KHDRBS3, RCC2, CELF2, ZGPAT, MEGF11, C10orf105, HAPSTR1, ALDH3A1, RD3, UNQ6494, ABHD4, POLI, COL8A1, TMEFF2,
TALDO1, MGLL, IL1R2, DEFB113, CDH6, S1PR1, RGS3, CWH43, TMC1, AURKB, AGO1, RPS27A, RPLP1, LOC100132891, POMP, MIR548AD, ADRM1, NR3C1, PLEK, B4GALNT1, RABGGTB, LGALS3, SPATS2, YWHAZ, MIR4734,
DYRK1A, CDCP1, KCTD11, TNIP1, RBM38, CHAF1B, ATL3, SPHK2, SEPHS1, ANO10, MIR3178, COA6, RAB31, ILDR1, MIR17HG, TTYH1, SZT2, CBX4, LHFPL2, BLMH, MT2A, VTRNA1-2, ACTN4, VRK2, CCDC91,
NOPCHAP1, TACC1, SYNJ2, XPOT, RNF11, MBP, RUNX1, MPDZ, POU3F1, ANKLE2, ASB8, AKR1D1, NLN, FRRS1, MVP, VPREB1, LOC63930, ST8SIA2, CYRIB, NFATC1, BCL2L11, PNRC1, CEP85, MIR4669, DGKZ,
FAM53B, STON2, ENPP6, CAPNS1, RPS3A, TESPA1, NEK1, E2F2, ANP32A, MALAT1, ZDHHC19, ILRUN, CARF, ASB2, MIR181C, LRFN3, PLEKHF1, ALX1, ALDOA, AMBP, SMCO1, PLA2G6, SGMS1, ZNG1B, RESF1,
LINC02902, ATXN1, STXBP5L, CDYL, IER5L, TNFAIP3, SLC35H1, PALM2AKAP2, MLN, LOC389033, KATNIP, IDS, BSN-DT, MIR9-1HG, CDKN1A, CWC27, ST13P4, ATP2C1, CORO2B, LAPTM5, RPS6KA2, DUSP22, DNASE1L3, STK3, TRIM9,
PTGS1, BICD1, FRMD5, ADAT2, SCRN2, DLGAP5, SURF4, PARN, CDK17, SRRM1, PKIG, SRC, NCAPD2, TMEM217, CLECL1, CCDC69, CASC2, TLE4, DTHD1, EEFSEC, SEMA6A, KLHL31, IL12A, MYO1E, PFN1,
ODF1, RBMS3, ZBTB46, UBE3D, TMEM132D, DUSP5, KCTD20, GBA1, SLC7A5, TMEM119, MAML2, KCNJ15, TSPAN17, COA1, FNBP1, IDE, FOXK1, UBE2E2, BMP4, SIAH2, MIR4708, NRAD1, HEXA, NR2F2, GTF2H1,
FTH1, LHX2, LOC441666, RHOA, PLEKHF2, RPRM, DENND5A, MYO18B, STK10, TMSB4X, UCN3, TNIP2, MRTFA, DNPH1, B3GNT5, NCOA7, AIMP2, COPS7A, GPR161, PRPSAP2, ITPR2, MIR622, STRBP, SFTA1P, LHX1,
POLM, SYT1, PAPSS1, KL, DESI2, SPEN, EHBP1, CD274, NOL3, REX1BD, IRF1, OR9A4, DNAJB6, MED29, AKAP11, ZNF143
